PIGB
Homo sapiens, Harmonizome dataset Pathway Commons Protein-Protein Interactions

phosphatidylinositol glycan anchor biosynthesis, class B. This gene encodes a transmembrane protein that is located in the endoplasmic reticulum and is involved in GPI-anchor biosynthesis. The glycosylphosphatidylinositol (GPI) anchor is a glycolipid found on many blood cells and serves to anchor proteins to the cell surface. This gene is thought to encode a member of a family of dolichol-phosphate-mannose (Dol-P-Man) dependent mannosyltransferases. [provided by RefSeq, Jul 2008] (NCBI Entrez Gene Database, 9488)

Link: http://www.ncbi.nlm.nih.gov/gene/9488
Set type: interacting protein
Association: protein-protein associations from low-throughput or high-throughput protein-protein interaction data
Measurement: association by data aggregation

Genes (1):
- UBC (ubiquitin C)
